positive regulation of chaperone-mediated autophagy
Mus musculus, Gene Ontology annotations

Any process that activates or increases the frequency, rate or extent of chaperone-mediated protein folding.

Identifier: GO:1904716
Synonyms: up regulation of chaperone-mediated autophagy; up-regulation of chaperone-mediated autophagy; upregulation of chaperone-mediated autophagy
Parent terms: is a positive regulation of autophagy; is a positive regulation of protein catabolic process; is a regulation of chaperone-mediated autophagy
Regulates: positively regulates chaperone-mediated autophagy
Aspect: biological process
Evidence codes: ISO sequence orthology

Genes annotated directly (1):
- Plk3 (polo like kinase 3): involved in, ISO
